Relations of Homo sapiens NF2 in MSigDB transcription factor motif sets, through Pathway Commons

NF2 has its expression controlled by EBF2; GATA1; MEIS1; PAX4; SP1; ZBTB14.